HSPH1 (Homo sapiens): relations recorded in curated interaction databases

HSPH1 interacts with AAR2 (BioGRID) [PMID 28515276]; AARS1 (HPRD) [PMID 16263121]; AATK (IntAct/BioGRID) [PMID 35384245]; ACACA (BioGRID) [PMID 35831314]; ACO2 (BioGRID) [PMID 27684187]; ACTG1 (HPRD) [PMID 8761950, 16263121]; ACTN1 (HPRD) [PMID 16263121]; ADD1 (BioGRID/HPRD) [PMID 14733918]; ADRM1 (BioGRID) [PMID 35831314]; AGR2 (BioGRID) [PMID 30575818]; AHCY (IntAct) [PMID 28877994]; AIMP2 (BioGRID) [PMID 31792442, 35546148]; ALDOA (HPRD) [PMID 16263121]; ALK (IntAct/BioGRID) [PMID 35384245]; ANLN (BioGRID) [PMID 31586073]; APBB1 (IntAct) [PMID 24284412]; ARFGEF1 (BioGRID) [PMID 35831314]; ARMC5 (BioGRID) [PMID 35687106]; ASAH1 (BioGRID) [PMID 35831314]; ASS1 (BioGRID) [PMID 26344197]; ASXL2 (BioGRID) [PMID 36180891]; ATF2 (IntAct/BioGRID) [PMID 22304920]; ATG7 (BioGRID) [PMID 35831314]; ATG9A (BioGRID) [PMID 35271311]; ATXN3 (BioGRID) [PMID 29111377, 30455355].
HSPH1 interacts with BAG5 (BioGRID) [PMID 32850835]; BAP1 (BioGRID) [PMID 35446349]; BCL3 (IntAct/BioGRID) [PMID 30833792]; BICD2 (BioGRID) [PMID 28718761]; BIRC3 (BioGRID) [PMID 30948266]; BLNK (BioGRID) [PMID 21822214]; BMX (IntAct/BioGRID) [PMID 31980649]; BRCA1 (BioGRID) [PMID 26831064]; BRF1 (BioGRID) [PMID 30413534]; BRSK1 (BioGRID) [PMID 36736316]; BRSK2 (BioGRID) [PMID 36736316]; BTF3 (BioGRID) [PMID 33644029, 35271311]; BUB1B (IntAct/BioGRID) [PMID 25852190]; BZW1 (BioGRID) [PMID 35831314]; C9orf78 (BioGRID) [PMID 35241646]; CAD (BioGRID) [PMID 35831314]; CALCOCO2 (BioGRID) [PMID 33545068]; CAP1 (HPRD) [PMID 8761950]; CARM1 (BioGRID) [PMID 22863883]; CARS1 (BioGRID) [PMID 35831314]; CAV2 (IntAct/BioGRID) [PMID 31980649]; CBFB (IntAct/BioGRID) [PMID 34591612]; CCAR2 (BioGRID) [PMID 35831314]; CCND1 (BioGRID) [PMID 21654808]; CCNF (BioGRID) [PMID 33729478, 36114006].
HSPH1 interacts with CCT2 (BioGRID) [PMID 26344197]; CD274 (BioGRID) [PMID 32941674]; CDC37 (BioGRID) [PMID 35831314]; CEP104 (IntAct/BioGRID) [PMID 26638075]; CEP295 (BioGRID) [PMID 35831314]; CFL1 (BioGRID/HPRD) [PMID 14733918]; CFTR (IntAct/BioGRID) [PMID 17110338, 26618866, 36012204]; CGAS (IntAct/BioGRID) [PMID 30833792]; CHD3 (IntAct/BioGRID/HPRD) [PMID 16169070]; CHM (BioGRID) [PMID 35831314]; CHMP5 (BioGRID) [PMID 35831314]; CIC (BioGRID) [PMID 29844126]; CLTA (BioGRID) [PMID 35271311]; CNN3 (BioGRID) [PMID 35831314]; COMMD3 (IntAct/BioGRID) [PMID 30833792]; COPS5 (BioGRID) [PMID 31950832]; CPEB1 (IntAct/BioGRID) [PMID 35140242]; CPOX (BioGRID) [PMID 35831314]; CPS1 (BioGRID) [PMID 26344197]; CREB1 (IntAct/BioGRID) [PMID 35140242]; CSK (IntAct/BioGRID) [PMID 31980649]; CSNK2A1 (HPRD) [PMID 12558502]; CSNK2A2 (HPRD) [PMID 12558502]; CTNNA1 (BioGRID) [PMID 22863883]; CTNNB1 (BioGRID) [PMID 27684187].
HSPH1 interacts with CTPS1 (BioGRID) [PMID 35831314]; CTTN (IntAct) [PMID 28877994]; CUL3 (IntAct/BioGRID) [PMID 21145461, 35563538]; CYLD (BioGRID) [PMID 27591049]; DAB2 (BioGRID) [PMID 22323290]; DCTN4 (BioGRID) [PMID 28718761]; DDRGK1 (BioGRID) [PMID 32807901]; DHX15 (BioGRID) [PMID 35831314]; DISC1 (IntAct) [PMID 31413325]; DLD (IntAct/BioGRID) [PMID 29128334]; DNAJA1 (BioGRID) [PMID 26344197, 35271311]; DNAJA2 (BioGRID) [PMID 26344197]; DNAJA4 (BioGRID) [PMID 26344197]; DNAJB1 (BioGRID) [PMID 26344197, 33957083, 35271311]; DNAJB4 (BioGRID) [PMID 26344197, 33957083, 33961781, 35271311]; DNAJB5 (BioGRID) [PMID 33957083, 35271311]; DNAJB6 (BioGRID) [PMID 35271311]; DNAJC17 (BioGRID) [PMID 26344197]; DNAJC3 (BioGRID) [PMID 26344197]; DNAJC7 (BioGRID) [PMID 33957083, 35831314]; DNAJC8 (BioGRID) [PMID 35271311]; DNAJC9 (BioGRID) [PMID 35271311]; DNM1L (IntAct/BioGRID) [PMID 29128334]; DPYSL2 (BioGRID) [PMID 22863883]; DUSP4 (IntAct/BioGRID) [PMID 31980649].
HSPH1 interacts with DYNC1H1 (BioGRID) [PMID 35831314]; DYNC1I2 (BioGRID) [PMID 35831314]; DYNLRB1 (BioGRID) [PMID 14733918]; EDEM3 (BioGRID) [PMID 28366632]; EEF2 (HPRD) [PMID 16263121]; EFTUD2 (BioGRID) [PMID 28515276]; EGFR (IntAct/BioGRID) [PMID 35384245]; EGLN3 (BioGRID) [PMID 26972000]; EIF3H (HPRD) [PMID 16263121]; EIF3M (HPRD) [PMID 16263121]; EIF4E (BioGRID) [PMID 35831314]; EIF4G1 (BioGRID) [PMID 35831314]; EIF4G3 (BioGRID) [PMID 35831314]; ELK1 (IntAct/BioGRID) [PMID 31980649]; ELOB (BioGRID) [PMID 35831314]; EMC2 (BioGRID) [PMID 27342126]; EPHA7 (BioGRID) [PMID 36736316]; EPHA8 (IntAct/BioGRID) [PMID 35384245]; ESR1 (IntAct/BioGRID) [PMID 27483141, 31527615]; ESR2 (BioGRID) [PMID 29509190]; EZH2 (BioGRID) [PMID 36517590]; EZR (BioGRID) [PMID 26344197]; FAF1 (BioGRID) [PMID 22863883, 28443643]; FARSB (BioGRID) [PMID 22863883]; FASN (HPRD) [PMID 16263121].
HSPH1 interacts with FBP1 (BioGRID) [PMID 32041737]; FBXO6 (BioGRID) [PMID 22268729]; FHIP2B (IntAct) [PMID 34882091]; FLNA (HPRD) [PMID 16263121]; FLNB (BioGRID) [PMID 35831314]; FLT4 (IntAct/BioGRID) [PMID 35384245]; FNDC3A (BioGRID) [PMID 32963011]; FYN (IntAct/BioGRID) [PMID 31980649]; FZR1 (BioGRID) [PMID 33306668]; G3BP2 (BioGRID) [PMID 35271311]; GABARAP (IntAct) [PMID 20562859]; GABARAPL1 (IntAct) [PMID 20562859]; GABARAPL2 (IntAct) [PMID 20562859]; GANAB (BioGRID) [PMID 35831314]; GAPDH (HPRD) [PMID 16263121]; GAPVD1 (BioGRID) [PMID 35831314]; GBF1 (BioGRID) [PMID 31519766]; GDI2 (BioGRID) [PMID 35271311]; GLDC (BioGRID) [PMID 34244482]; GLI2 (IntAct/BioGRID) [PMID 35140242]; GLUL (BioGRID) [PMID 35831314]; GNAI2 (HPRD) [PMID 16263121]; GOLGA3 (BioGRID) [PMID 35831314]; GOLGA4 (BioGRID) [PMID 35831314]; GOPC (BioGRID) [PMID 35831314].
HSPH1 interacts with GRB10 (IntAct/BioGRID) [PMID 31980649]; GRPEL1 (BioGRID) [PMID 26344197]; GRWD1 (BioGRID) [PMID 29991511]; GSK3B (BioGRID) [PMID 30711629]; GSPT1 (BioGRID) [PMID 35831314]; H1-4 (BioGRID) [PMID 35831314]; H2AC4 (BioGRID) [PMID 27248496]; H2AC8 (BioGRID) [PMID 27248496]; H4C1 (BioGRID) [PMID 22863883, 27248496]; H4C11 (BioGRID) [PMID 22863883, 27248496]; H4C12 (BioGRID) [PMID 22863883, 27248496]; H4C13 (BioGRID) [PMID 22863883, 27248496]; H4C14 (BioGRID) [PMID 22863883, 27248496]; H4C15 (BioGRID) [PMID 22863883, 27248496]; H4C16 (BioGRID) [PMID 22863883, 27248496]; H4C2 (BioGRID) [PMID 22863883, 27248496]; H4C3 (BioGRID) [PMID 22863883, 27248496]; H4C4 (BioGRID) [PMID 22863883, 27248496]; H4C5 (BioGRID) [PMID 22863883, 27248496]; H4C6 (BioGRID) [PMID 22863883, 27248496]; H4C8 (BioGRID) [PMID 22863883, 27248496]; H4C9 (BioGRID) [PMID 22863883, 27248496]; HAPSTR1 (BioGRID) [PMID 35776542]; HAT1 (BioGRID) [PMID 35831314]; HDAC1 (BioGRID) [PMID 35831314].
HSPH1 interacts with HDAC6 (BioGRID) [PMID 35676659]; HECTD1 (BioGRID) [PMID 33711283]; HECW2 (BioGRID) [PMID 24163370]; HEXIM1 (BioGRID) [PMID 29845934]; HGS (BioGRID) [PMID 35271311]; HIRIP3 (BioGRID) [PMID 22863883]; HNF1A (IntAct/BioGRID) [PMID 35140242]; HNF4A (BIND) [PMID 14988562]; HNRNPA2B1 (BioGRID) [PMID 35831314]; HNRNPA3 (BioGRID) [PMID 35831314]; HNRNPF (BioGRID) [PMID 35831314]; HOOK1 (BioGRID) [PMID 28718761]; HOOK2 (IntAct) [PMID 34882091]; HPSE (IntAct/BioGRID) [PMID 30833792]; HSF1 (BioGRID) [PMID 36339263]; HSP90AA1 (BioGRID) [PMID 16263121]; HSP90AB1 (IntAct/BioGRID/HPRD) [PMID 16263121]; HSPA13 (IntAct) [PMID 35914814]; HSPA1A (BioGRID/HPRD) [PMID 16263121, 32687490, 35271311]; HSPA1B (BioGRID/HPRD) [PMID 16263121, 32687490, 35271311]; HSPA1L (BioGRID) [PMID 35271311]; HSPA2 (IntAct/BioGRID) [PMID 25036637, 26344197, 33957083]; HSPA4 (BioGRID) [PMID 22863883, 26344197]; HSPA5 (IntAct/BioGRID) [PMID 26496610, 33957083, 35271311, 35831314, 36042349]; HSPA7 (BioGRID) [PMID 32687490, 35271311].
HSPH1 interacts with HSPA8 (IntAct/BioGRID/HPRD) [PMID 9675148, 25036637, 25864199, 26344197, 27684187, 29568061 and 2 more]; HSPA9 (BioGRID) [PMID 26344197]; HSPE1 (BioGRID) [PMID 26344197]; HUWE1 (BioGRID) [PMID 25147182]; IARS2 (HPRD) [PMID 16263121]; IFI16 (BioGRID) [PMID 31665637]; ILK (IntAct/BioGRID) [PMID 22863883, 25852190]; IMPDH2 (BioGRID) [PMID 35831314]; INKA2 (BioGRID) [PMID 31081062]; INSR (IntAct/BioGRID) [PMID 35384245]; IPO5 (BioGRID) [PMID 35831314]; JMJD6 (BioGRID) [PMID 33684176]; JUN (IntAct) [PMID 25609649]; JUP (BioGRID) [PMID 27684187]; KAT6A (BioGRID) [PMID 36180891]; KCTD9 (BioGRID) [PMID 36055981]; KIF14 (BioGRID) [PMID 31586073]; KIF5B (BioGRID) [PMID 35831314]; KLC1 (BioGRID) [PMID 35831314]; KLF16 (IntAct/BioGRID) [PMID 35140242]; KLF8 (IntAct/BioGRID) [PMID 35140242]; LARP1 (BioGRID) [PMID 35831314]; LARP7 (BioGRID) [PMID 29845934, 35831314]; LDHA (HPRD) [PMID 16263121]; LIMA1 (BioGRID) [PMID 35831314].
HSPH1 interacts with LMBR1L (BioGRID) [PMID 31073040]; LOXL2 (BioGRID) [PMID 31409639]; LRPPRC (BioGRID) [PMID 35831314]; LRRFIP2 (BioGRID) [PMID 35831314]; LRRK2 (IntAct/BioGRID) [PMID 29519959, 31046837]; LSM2 (BioGRID) [PMID 29395067]; MAP1B (BioGRID) [PMID 35777956]; MAP1LC3A (IntAct) [PMID 20562859]; MAP1LC3B (IntAct) [PMID 20562859]; MAP2K1 (BioGRID) [PMID 27684187]; MAP2K3 (IntAct/BioGRID) [PMID 31980649]; MAP3K1 (IntAct) [PMID 14743216]; MAPK6 (IntAct/BioGRID) [PMID 26972000]; MAPT (IntAct) [PMID 26402096, 35063084]; MBD2 (BioGRID) [PMID 35831314]; MCM2 (BioGRID) [PMID 25963833]; MCM3 (BioGRID) [PMID 35831314]; MDH1 (HPRD) [PMID 16263121]; MEPCE (BioGRID) [PMID 29845934]; METTL21A (BioGRID) [PMID 23349634, 33961781]; METTL3 (IntAct/BioGRID) [PMID 29507755]; MEX3C (IntAct) [PMID 22863774]; MIS12 (BioGRID) [PMID 36269765]; MMGT1 (BioGRID) [PMID 27342126]; MOB3C (BioGRID) [PMID 37536630].
HSPH1 interacts with MRPL47 (BioGRID) [PMID 35271311]; MSN (BioGRID) [PMID 26344197]; MTCH2 (BioGRID) [PMID 27684187]; MTHFD1 (HPRD) [PMID 16263121]; MYC (IntAct/BioGRID) [PMID 17314511, 26887051, 29467282, 35013218, 36424410, 36708875]; MYCN (BioGRID) [PMID 35013218]; MYG1 (HPRD) [PMID 16263121]; MYH9 (BioGRID/HPRD) [PMID 16263121, 35831314]; MYL12A (BioGRID) [PMID 35831314]; NAA40 (BioGRID) [PMID 33916271]; NANS (HPRD) [PMID 16263121]; NAPA (IntAct) [PMID 28877994]; NAPG (IntAct) [PMID 28877994]; NBR1 (BioGRID) [PMID 33545068]; NCBP1 (BioGRID) [PMID 35831314]; NCF1 (IntAct/BioGRID) [PMID 30833792]; NCKAP1 (BioGRID) [PMID 35831314]; NEDD8 (BioGRID) [PMID 34642328]; NF2 (IntAct/BioGRID) [PMID 24366813]; NFATC2 (BioGRID) [PMID 27637333]; NFX1 (BioGRID) [PMID 31059266]; NMI (BioGRID) [PMID 25088258]; NOS2 (BioGRID) [PMID 23438482]; NR2C2 (BioGRID) [PMID 30463901]; NR4A1 (IntAct) [PMID 20195357].
HSPH1 interacts with NRBP1 (BioGRID) [PMID 35831314]; NTRK1 (BioGRID) [PMID 25921289]; NTRK3 (IntAct/BioGRID) [PMID 35384245]; NUMA1 (HPRD) [PMID 16263121]; ONECUT1 (BIND) [PMID 14988562]; OTUB1 (IntAct) [PMID 26752685]; PAFAH1B1 (HPRD) [PMID 14733918]; PAFAH1B3 (BioGRID) [PMID 14733918]; PAGE4 (BioGRID) [PMID 32698014]; PARD6B (BioGRID) [PMID 35831314]; PARVA (BioGRID) [PMID 22863883]; PBK (BioGRID) [PMID 35831314]; PDCD4 (BioGRID) [PMID 35831314]; PDPK1 (IntAct/BioGRID) [PMID 31980649]; PGK1 (BioGRID/HPRD) [PMID 14733918, 16263121]; PHB1 (BioGRID) [PMID 27025967]; PHGDH (IntAct) [PMID 28877994]; PHLPP1 (BioGRID) [PMID 33397691]; PHLPP2 (IntAct/BioGRID) [PMID 28330616]; PIH1D1 (BioGRID) [PMID 28515276]; PIP4K2C (BioGRID) [PMID 35831314]; PKM (HPRD) [PMID 16263121]; PLEKHA4 (BioGRID) [PMID 31091453]; PLEKHA7 (IntAct) [PMID 28877994]; PLK4 (BioGRID) [PMID 36736316].
HSPH1 interacts with PLOD2 (BioGRID) [PMID 22863883]; POLD1 (BioGRID) [PMID 27684187]; POLE3 (BioGRID) [PMID 35831314]; PPEF1 (IntAct/BioGRID) [PMID 28330616]; PPM1G (BioGRID) [PMID 22863883]; PPP1CB (BioGRID) [PMID 35831314]; PPP1R15A (IntAct) [PMID 29109149]; PPP2CB (BioGRID) [PMID 35831314]; PPP2R1A (BioGRID) [PMID 35831314]; PPP2R2A (BioGRID) [PMID 35831314]; PPP6C (BioGRID) [PMID 27684187]; PPT1 (BioGRID) [PMID 26217791]; PRC1 (BioGRID) [PMID 31586073]; PREP (BioGRID) [PMID 26344197]; PRIM1 (BioGRID) [PMID 35831314]; PRKAR2A (BioGRID) [PMID 35831314]; PRKCI (BioGRID) [PMID 35831314]; PRKDC (HPRD) [PMID 16263121]; PRKN (BioGRID) [PMID 32929329, 35256949, 35509820]; PRMT1 (BioGRID) [PMID 34728620, 35831314]; PRMT3 (BioGRID) [PMID 22863883]; PRMT5 (BioGRID) [PMID 35831314]; PRPF40A (HPRD) [PMID 15231748]; PSAT1 (HPRD) [PMID 16263121]; PSMB5 (BioGRID/HPRD) [PMID 16263121, 26344197].
HSPH1 interacts with PSMC1 (BioGRID) [PMID 35831314]; PSMC2 (BioGRID) [PMID 35831314]; PSMC3 (BioGRID) [PMID 35831314]; PSMC4 (BioGRID) [PMID 35831314]; PSMC5 (BioGRID) [PMID 35831314]; PSMC6 (BioGRID) [PMID 35831314]; PSMD1 (BioGRID) [PMID 35831314]; PSMD10 (BioGRID) [PMID 35831314]; PSMD11 (BioGRID) [PMID 35831314]; PSMD12 (BioGRID) [PMID 35831314]; PSMD13 (BioGRID) [PMID 35831314]; PSMD14 (BioGRID) [PMID 35530310, 35831314]; PSMD2 (BioGRID) [PMID 35831314]; PSMD3 (BioGRID) [PMID 35831314]; PSMD6 (BioGRID) [PMID 35831314]; PSMD7 (BioGRID) [PMID 35831314]; PTEN (BioGRID) [PMID 31685992]; PTPN23 (IntAct/BioGRID) [PMID 28330616]; PTPN7 (IntAct/BioGRID) [PMID 28330616]; PURA (BioGRID) [PMID 35831314]; PUS7 (BioGRID) [PMID 22863883]; RAB4A (BioGRID) [PMID 35271311]; RABGAP1 (BioGRID) [PMID 35831314]; RAD50 (BioGRID) [PMID 35831314]; RAF1 (BioGRID) [PMID 36244648].
HSPH1 interacts with RANBP3 (BioGRID) [PMID 22863883]; RASA1 (IntAct/BioGRID) [PMID 31980649]; RBM39 (BioGRID) [PMID 28302793]; RBX1 (BioGRID) [PMID 30349055]; RC3H1 (BioGRID) [PMID 30209976]; RC3H2 (BioGRID) [PMID 30209976]; RDX (BioGRID) [PMID 26344197, 35831314]; RECQL4 (BioGRID) [PMID 29229926, 34921745]; RELA (IntAct) [PMID 14743216]; RIN3 (IntAct/BioGRID) [PMID 32552912]; RMND5A (BioGRID) [PMID 29911972]; RNF123 (BioGRID) [PMID 29676528]; RNF43 (BioGRID) [PMID 35676246]; RNH1 (BioGRID) [PMID 35831314]; ROR2 (IntAct/BioGRID) [PMID 35384245]; RPAP3 (BioGRID) [PMID 35831314]; RPL5 (HPRD) [PMID 16263121]; RPL7 (HPRD) [PMID 16263121]; RPLP0 (HPRD) [PMID 16263121]; RPLP0P6 (BioGRID) [PMID 22939629]; RPN1 (IntAct) [PMID 28877994]; RPRD1B (IntAct) [PMID 28877994]; RPS10 (BioGRID) [PMID 35831314]; RPS3A (HPRD) [PMID 16263121]; RPS4X (HPRD) [PMID 16263121].
HSPH1 interacts with RPS6 (HPRD) [PMID 16263121]; RPS6KA3 (IntAct/BioGRID) [PMID 31980649]; RPS6KB2 (BioGRID) [PMID 25324306]; RPSA (IntAct/HPRD) [PMID 16263121, 28877994]; RRAGC (BioGRID) [PMID 35831314]; RRBP1 (IntAct) [PMID 28877994]; RSPRY1 (IntAct) [PMID 28877994]; RTF1 (IntAct/BioGRID) [PMID 24981860]; RUFY1 (BioGRID) [PMID 36282215]; S100A2 (BioGRID) [PMID 35831314]; SAFB (IntAct) [PMID 28877994]; SAMHD1 (BioGRID) [PMID 22863883]; SART1 (BioGRID) [PMID 35831314]; SDC4 (IntAct) [PMID 28877994]; SEC13 (IntAct) [PMID 28877994]; SEC23A (IntAct/BioGRID) [PMID 22863883, 28877994]; SEC23B (IntAct) [PMID 28877994]; SEC24C (IntAct) [PMID 28877994]; SEH1L (IntAct) [PMID 28877994]; SEMA7A (IntAct) [PMID 28877994]; SEPHS1 (IntAct) [PMID 28877994]; SEPTIN2 (IntAct) [PMID 28877994]; SEPTIN7 (IntAct) [PMID 28877994]; SERF2 (HPRD) [PMID 16263121]; SERPINH1 (IntAct) [PMID 28877994].
HSPH1 interacts with SET (IntAct/BioGRID) [PMID 22863883, 28877994]; SETD1A (IntAct) [PMID 28877994]; SF1 (IntAct/BioGRID) [PMID 22863883, 28877994]; SFN (BioGRID) [PMID 35831314]; SFPQ (IntAct) [PMID 28877994]; SGF29 (IntAct) [PMID 28877994]; SGTA (IntAct) [PMID 28877994]; SH3BGRL (IntAct/BioGRID) [PMID 31980649]; SH3GL1 (IntAct) [PMID 28877994]; SH3GL3 (IntAct/BioGRID) [PMID 31980649]; SH3KBP1 (IntAct/BioGRID) [PMID 28877994, 31980649]; SHC1 (IntAct/BioGRID) [PMID 31980649]; SHKBP1 (IntAct) [PMID 28877994]; SIPA1L3 (IntAct) [PMID 28877994]; SLBP (IntAct) [PMID 28877994]; SLC4A1AP (BioGRID) [PMID 35831314]; SLK (BioGRID) [PMID 35831314]; SMN1 (IntAct) [PMID 28877994]; SMN2 (IntAct) [PMID 28877994]; SMS (BioGRID) [PMID 35831314]; SMTN (IntAct) [PMID 28877994]; SNAI1 (BioGRID) [PMID 29331416]; SNCA (IntAct/BioGRID) [PMID 31980649]; SNRNP70 (IntAct) [PMID 28877994]; SNW1 (IntAct) [PMID 28877994].
HSPH1 interacts with SNX9 (IntAct) [PMID 28877994]; SORBS1 (IntAct) [PMID 28877994]; SORBS2 (IntAct) [PMID 28877994]; SP1 (IntAct/BioGRID) [PMID 35140242]; SPAG9 (BioGRID) [PMID 35831314]; SPINT1 (IntAct) [PMID 28877994]; SPOP (BioGRID) [PMID 32905556]; SPRTN (BioGRID) [PMID 33567341]; SPTAN1 (IntAct/HPRD) [PMID 16263121, 28877994]; SPTBN1 (IntAct) [PMID 28877994]; SQSTM1 (IntAct/BioGRID) [PMID 28877994, 33545068]; SRC (IntAct/BioGRID) [PMID 28877994, 31980649]; SRRM2 (IntAct) [PMID 28877994]; SRRT (IntAct) [PMID 28877994]; SRSF3 (BioGRID) [PMID 35831314]; SSR1 (IntAct) [PMID 28877994]; STAM (BioGRID) [PMID 35271311]; STAM2 (BioGRID) [PMID 35271311]; STAU1 (BioGRID) [PMID 36232890]; STIL (IntAct/BioGRID) [PMID 26638075]; STIP1 (BioGRID) [PMID 26344197, 33239621, 35271311]; STK26 (BioGRID) [PMID 35831314]; STK39 (BioGRID) [PMID 14563843]; STOML2 (IntAct) [PMID 28877994]; STON2 (IntAct) [PMID 28877994].
HSPH1 interacts with STXBP1 (BioGRID) [PMID 35271311]; SWSAP1 (IntAct) [PMID 31665741]; TAGLN2 (BioGRID) [PMID 26344197]; TAGLN3 (BioGRID) [PMID 26344197]; TARDBP (BioGRID) [PMID 20020773]; TCP1 (HPRD) [PMID 16263121]; TERF1 (BioGRID) [PMID 20811636]; TERF2 (BioGRID) [PMID 20811636]; TFCP2 (BioGRID) [PMID 31501420]; TGFB1 (BioGRID) [PMID 27684187]; TGM2 (BioGRID) [PMID 35831314]; TGOLN2 (BioGRID) [PMID 35696571]; TIFAB (IntAct) [PMID 32101751]; TIPARP (BioGRID) [PMID 35439318]; TMPO (BioGRID) [PMID 28902428]; TNIP2 (BioGRID) [PMID 27609421]; TP53 (IntAct/BioGRID) [PMID 32807901, 35140242, 35831314]; TP53BP2 (IntAct/BioGRID) [PMID 24366813]; TPM3 (BioGRID/HPRD) [PMID 16263121, 35831314]; TRIM16 (BioGRID) [PMID 35831314]; TRIM28 (BioGRID) [PMID 35831314]; TRIM33 (BioGRID) [PMID 35831314, 36261009]; TRIM67 (BioGRID) [PMID 36215168]; TTK (BioGRID) [PMID 36736316]; TUBA1A (IntAct) [PMID 27291054].
HSPH1 interacts with TUBA4A (HPRD) [PMID 12749852]; TUBB3 (IntAct) [PMID 27291054]; TUSC2 (BioGRID) [PMID 33961781]; U2AF2 (BioGRID) [PMID 26641092, 35831314]; UBA1 (BioGRID/HPRD) [PMID 14733918, 16263121]; UBE2M (BioGRID) [PMID 28581483]; UBE2Q1 (BioGRID) [PMID 35831314]; UCHL5 (BioGRID) [PMID 35831314]; UFL1 (BioGRID) [PMID 32807901]; UGP2 (BioGRID) [PMID 22863883]; USP11 (BioGRID) [PMID 22863883, 33567341]; USP14 (BioGRID) [PMID 30425250]; USP39 (BioGRID) [PMID 26344197]; USP49 (BioGRID) [PMID 35367823]; USP7 (BioGRID) [PMID 26344197]; UTRN (BioGRID) [PMID 35831314]; VAV2 (IntAct/BioGRID) [PMID 18654987]; VCP (BioGRID) [PMID 35562734]; VIM (BioGRID) [PMID 35831314]; VIRMA (BioGRID) [PMID 29507755]; VTA1 (BioGRID) [PMID 35831314]; WASF2 (BioGRID) [PMID 35831314]; WDR44 (BioGRID) [PMID 35831314]; WDR76 (BioGRID) [PMID 27248496]; WWOX (BioGRID) [PMID 30619736].
HSPH1 interacts with WWP2 (BioGRID) [PMID 31048545]; XPO1 (HPRD) [PMID 16263121]; XPO7 (BioGRID) [PMID 22863883]; YAP1 (IntAct/BioGRID) [PMID 24366813, 25796446, 27684187, 31501420]; YWHAB (BioGRID) [PMID 35831314]; YWHAG (BioGRID) [PMID 35831314]; YWHAH (BioGRID) [PMID 35831314]; YWHAQ (BioGRID) [PMID 35831314]; YWHAZ (IntAct) [PMID 15161933]; ZBTB18 (IntAct) [PMID 35800763]; ZBTB7B (BioGRID) [PMID 20810990]; ZEB1 (BioGRID) [PMID 34462429]; ZNF207 (BioGRID) [PMID 26472760]; ZNF598 (BioGRID) [PMID 28685749]; ZNF638 (BioGRID) [PMID 35831314]; ZRANB1 (BioGRID) [PMID 35944360].